# death-inducing signaling complex assembly

Organism: Rattus norvegicus
Source: Gene Ontology annotations
Aspect: biological process
Evidence codes: IEA electronic annotation; ISO sequence orthology

A process of protein complex assembly in which the arrangement and bonding together of the set of components that form the protein complex is mediated by a death domain (DD) interaction, as part of the extrinsic apoptotic signaling pathway.

Genes annotated directly (2):
- Raf1 (Raf-1 proto-oncogene, serine/threonine kinase): acts upstream of or within, ISO
- Fadd (Fas associated via death domain): involved in, IEA; ISO

Identifier: GO:0071550
Synonyms: DD-mediated complex assembly; death domain-mediated complex assembly; death domain-mediated complex assembly involved in extrinsic apoptotic pathway; death-inducing signaling complex formation; death-inducing signalling complex assembly; DISC assembly
Parent terms: is a protein-containing complex assembly; part of extrinsic apoptotic signaling pathway
